# Syndecan-2-mediated signaling events

Organism: Rattus norvegicus
Source: NCI-Nature Pathway Interaction Database, Enrichment Map gene sets
Note: members projected from human orthologs

Genes (34):
Mapk1, Casp3, Rhoa, Ezr, Itgb1, Kng2l1, Itga2, Prkaca, Fgfr4, Sdc2, Fgfr3, Ephb2, Src, Hras, Cask, Trappc4, Bax, Nf1, Lama1, Epb41, Lama3, Mmp2, Cav2, Fgf23, Rasa1,
Mapk3, Sdcbp, Fgf19, Csf2, Rack1, Fn1, Prkcd, Mapk8, Tgfb1
